# T173

Organism: Homo sapiens
Source: Harmonizome dataset CCLE Cell Line Gene Mutation Profiles
Set type: cell line
Association: gene-cell line associations by mutation of gene in cell line
Measurement: gene mutation by hybrid capture sequencing

Genes (73):
- AAK1 (AP2 associated kinase 1)
- ADAM17 (ADAM metallopeptidase domain 17)
- ADAM28 (ADAM metallopeptidase domain 28)
- ADCK1 (aarF domain containing kinase 1)
- ADGRG4 (adhesion G protein-coupled receptor G4)
- AFDN (afadin, adherens junction formation factor)
- AGAP2 (ArfGAP with GTPase domain, ankyrin repeat and PH domain 2)
- AKAP12 (A-kinase anchoring protein 12)
- AKAP9 (A-kinase anchoring protein 9)
- ARHGEF10 (Rho guanine nucleotide exchange factor 10)
- BCR (BCR activator of RhoGEF and GTPase)
- BRSK2 (BR serine/threonine kinase 2)
- BUB1B (BUB1 mitotic checkpoint serine/threonine kinase B)
- CDC42BPG (CDC42 binding protein kinase gamma)
- CDK11B (cyclin dependent kinase 11B)
- CHD1 (chromodomain helicase DNA binding protein 1)
- CLTCL1 (clathrin heavy chain like 1)
- CREB3L2 (cAMP responsive element binding protein 3 like 2)
- DACH1 (dachshund family transcription factor 1)
- DST (dystonin)
- EML4 (EMAP like 4)
- EP300 (EP300 lysine acetyltransferase)
- EPHA6 (EPH receptor A6)
- EPS15 (epidermal growth factor receptor pathway substrate 15)
- ERBB2 (erb-b2 receptor tyrosine kinase 2)
- ETV1 (ETS variant transcription factor 1)
- FHIT (fragile histidine triad diadenosine triphosphatase)
- FLI1 (Fli-1 proto-oncogene, ETS transcription factor)
- FLT4 (fms related receptor tyrosine kinase 4)
- FN1 (fibronectin 1)
- GRIA3 (glutamate ionotropic receptor AMPA type subunit 3)
- GUCY2C (guanylate cyclase 2C)
- HIF1A (hypoxia inducible factor 1 subunit alpha)
- HIPK1 (homeodomain interacting protein kinase 1)
- HNF1A (HNF1 homeobox A)
- ILK (integrin linked kinase)
- IRAK3 (interleukin 1 receptor associated kinase 3)
- ITPR2 (inositol 1,4,5-trisphosphate receptor type 2)
- KLK7 (kallikrein related peptidase 7)
- MAF (MAF bZIP transcription factor)
- MAP3K1 (mitogen-activated protein kinase kinase kinase 1)
- MAP3K14 (mitogen-activated protein kinase kinase kinase 14)
- MECOM (MDS1 and EVI1 complex locus)
- MIEN1 (migration and invasion enhancer 1)
- MLLT1 (MLLT1 super elongation complex subunit)
- MYO3B (myosin IIIB)
- NCAM1 (neural cell adhesion molecule 1)
- NCOA3 (nuclear receptor coactivator 3)
- NEK3 (NIMA related kinase 3)
- NFIA (nuclear factor I A)
- NPM1 (nucleophosmin 1)
- NPR1 (natriuretic peptide receptor 1)
- NR1H2 (nuclear receptor subfamily 1 group H member 2)
- PAX3 (paired box 3)
- PIK3C2G (phosphatidylinositol-4-phosphate 3-kinase catalytic subunit type 2 gamma)
- PKN2 (protein kinase N2)
- PRKDC (protein kinase, DNA-activated, catalytic subunit)
- RAD50 (RAD50 double strand break repair protein)
- RECQL4 (RecQ like helicase 4)
- RPS6KA5 (ribosomal protein S6 kinase A5)
- RPS6KL1 (ribosomal protein S6 kinase like 1)
- SACS (sacsin molecular chaperone)
- STAT5A (signal transducer and activator of transcription 5A)
- STK31 (serine/threonine kinase 31)
- TCF21 (transcription factor 21)
- TGFB2 (transforming growth factor beta 2)
- TMEM123 (transmembrane protein 123)
- TRAF6 (TNF receptor associated factor 6)
- TRIM33 (tripartite motif containing 33)
- TRPS1 (transcriptional repressor GATA binding 1)
- TTN (titin)
- UBE3B (ubiquitin protein ligase E3B)
- VEGFC (vascular endothelial growth factor C)
